Synaptic term: neurotransmitter receptor transport, postsynaptic endosome to lysosome
Species: Homo sapiens
Database: SynGO
GO term: GO:0098943

Annotated genes (1):
- AP3D1 (adaptor related protein complex 3 subunit delta 1): PMID 24217640 (intacttissue, cultneuron, wffluo, wb, rnai)
